Organism: Homo sapiens
Source: DSigDB
Evidence: kinase inhibitor profiling, Roche panel

Targets (6):
- ALK (ALK receptor tyrosine kinase): Ki 3.16228 nM; Ki 12.5893 nM
- AXL (AXL receptor tyrosine kinase): Ki 5.01187 nM; Ki 10.0 nM
- LTK (leukocyte receptor tyrosine kinase): Ki 2.51189 nM
- MET (MET proto-oncogene, receptor tyrosine kinase): Ki 0.630957 nM; Ki 10.0 nM
- NTRK3 (neurotrophic receptor tyrosine kinase 3): Ki 5.01187 nM
- ROS1 (ROS proto-oncogene 1, receptor tyrosine kinase): Ki 1.58489 nM

Compound: 877400-66-3
